protein K6-linked ubiquitination (GO:0085020)
Mus musculus, miEAA, GO Annotations indirect mature

microRNAs (16):
- mmu-miR-1192
- mmu-miR-344e-3p
- mmu-miR-669k-3p
- mmu-miR-9-5p
- mmu-miR-155-5p
- mmu-miR-344d-3p
- mmu-miR-34b-5p
- mmu-miR-410-3p
- mmu-miR-34a-5p
- mmu-miR-1199-5p
- mmu-miR-669h-3p
- mmu-miR-194-5p
- mmu-miR-669n
- mmu-miR-495-3p
- mmu-miR-15a-5p
- mmu-miR-592-5p
